Organism: Drosophila melanogaster
Source: FlyEnrichr library GO Biological Process GeneRIF Predicted zscore
Set type: genes predicted for the term from their co-expression with genes already linked to it

Genes (30):
- aop (anterior open)
- BubR1 (Bub1-related kinase)
- Cdc42 (Cell division cycle 42)
- cmet (CENP-meta)
- cnk (connector enhancer of ksr)
- Cul4 (Cullin 4)
- Dcr-1 (Dicer-1)
- Dp1 (Dodeca-satellite-binding protein 1)
- E2f1 (E2F transcription factor 1)
- emb (embargoed)
- Ge-1 (Ge-1)
- hyd (hyperplastic discs)
- Iswi (Imitation SWI)
- Klp61F (Kinesin-like protein at 61F)
- kto (kohtalo)
- kuz (kuzbanian)
- Map205 (Microtubule-associated protein 205)
- mei-41 (meiotic 41)
- mop (myopic)
- Nup98-96 (Nucleoporin 98-96kD)
- Pak3 (Pak3)
- pds5 (precocious dissociation of sisters 5)
- rod (rough deal)
- Rok (Rho kinase)
- scny (scrawny)
- SMC1 (Structural maintenance of chromosomes 1)
- Spc105R (Spc105-related)
- Sym (Symplekin)
- tefu (telomere fusion)
- Vang (Van Gogh)

Set: phosphatidylinositol 3-kinase signaling (GO:0014065)
